histone H3K23ub reader activity
Gallus gallus, Gene Ontology annotations

A histone reader that recognizes a histone H3 ubiquitinated at lysine 23.

Identifier: GO:0140257
Parent terms: is a histone H3 reader activity
Aspect: molecular function
Evidence codes: IEA electronic annotation

Genes annotated directly (1):
- DNMT1 (DNA methyltransferase 1): enables, IEA
